Relations of Saccharomyces cerevisiae NPR3 in curated interaction databases, through Pathway Commons

NPR3 interacts with CCR4 (BioGRID) [PMID 29158339]; NOP56 (IntAct) [PMID 25073740]; NOP58 (IntAct) [PMID 25073740]; NPR2 (IntAct/BioGRID) [PMID 19521502, 21454883, 21900499, 25073740]; PAB1 (BioGRID) [PMID 22836166]; SEC13 (IntAct/BioGRID) [PMID 25073740].
NPR3 is in a complex with NPR2 (IntAct) [PMID 14681455, 21454883, 23974112, 25073740]; SEC13 (IntAct) [PMID 14681455, 21454883, 23974112, 25073740].